Organism: Candida albicans SC5314
Source: Candida Genome Database phenotype annotations

Genes whose perturbation gives this phenotype (18):
- ADH1 (Adh1p): null, homozygous diploid, classical genetics, in the presence of 2-hydroxyanthraquinone biofilm-inducing a PMID:41761399
- EFG1 (KilA-N domain-containing central transcriptional regulator EFG1): null, homozygous diploid, classical genetics, mutant shows reduced hyperacetylation of H3K9 and H4 (K5, K8, K12, and K16)ac at hyphal gene promote PMID:40795216
- ESA1 (NuA4 histone acetyltransferase complex catalytic subunit): reduction of function, homozygous diploid, classical genetics PMID:40795216
- GCN2 (serine/threonine-protein kinase): null, homozygous diploid, classical genetics, more than two fold increased phosphorylation of eIF2alpha was observed in response to GlcNAc as comp PMID:22406769
- GCN5 (histone acetyltransferase): reduction of function, homozygous diploid, classical genetics PMID:40795216; null, homozygous diploid, classical genetics PMID:40795216
- HSP90 (Hsp90 family chaperone): repressible, heterozygous diploid, classical genetics, doxycycline-mediated reduction of Hsp90 leads to a reduction in levels of activated Mkc1 in plankton PMID:21931556
- LSM1: null, homozygous diploid, classical genetics, reduced phosphorylation PMID:42075169
- MCP1: null, homozygous diploid, classical genetics, reduced phosphorylation of CAP1 PMID:41606468
- MNN14 (Mnn14p): null, homozygous diploid, classical genetics, glycosylation PMID:23886038
- OCH1 (Och1p): repressible, heterozygous diploid, classical genetics, decreased protein mannosylation PMID:16263704; null, homozygous diploid, classical genetics, Hex1p is under-glycosylated PMID:16263704
- PMT1 (dolichyl-phosphate-mannose-protein mannosyltransferase): null, homozygous diploid, classical genetics, Als1p is under-glycosylated PMID:9694829
- PPZ1 (salt homeostasis regulator): null, homozygous diploid, classical genetics, reduced phosphorylation PMID:39709149
- ROT1 (Rot1p): repressible, heterozygous diploid, classical genetics, reduced glycosylation under repressive conditions PMID:42042339
- SDD3: null, homozygous diploid, classical genetics PMID:39688394
- SET1 (histone methyltransferase): null, homozygous diploid, classical genetics, decreased methylation of residue K4 of histone H3 PMID:16629671
- SMT3 (SUMO family protein): null, homozygous diploid, classical genetics, phosphorylation PMID:21209325
- SPF1 (ion-transporting P-type ATPase): null, homozygous diploid, classical genetics, N-linked glycosylation PMID:23731904
- TIP41 (Tip41p): null, homozygous diploid, classical genetics, mutant fails to dephosphorylate RAD53 during recovery from DNA damage PMID:37740510

Phenotype: protein/peptide modification: decreased
The covalent modification of a specified protein.
